Organism: Homo sapiens
Source: KEA3, ARCHS4.coexp library
Content: genes co-expressed with the kinase across public RNA-seq samples

Co-expressed genes (300):
ABCB9, ABHD1, ACBD7, ACKR2, ACOT11, ACOXL, ACTG1P9, ADGRD2, AFMID, AGO3, AMD1P4, ANKS4B, AP1S3, AP4S1, AP5S1, ASB18, ASPA, ATP1A4, BCAS4, BCL2L14, BNIP3P28, BNIP3P37, C5AR2, CA5A, CABP4,
CARD14, CATIP, CATSPERB, CATSPERG, CCDC122, CCDC30, CCDC38, CCNB3P1, CEACAM22P, CFAP221, CFAP74, CFAP92, CHST12, CHST6, CLN3, CNKSR3, CNR2, CRPPA, CYB5R5, CYP27C1, CYP3A43, DAND5, DAPK2, DDX50P1, DHODH,
DISP2, DLEU1, DMC1, EFCAB12, ELOCP13, ELOCP15, ELOCP33, ELOCP9, F2RL3, FAAP24, FAM153CP, FAM221A, FAM227A, FBXO48, FBXW10, FER1L5, FOXL2NB, FRMPD1, FUT1, GABPB2, GALR1, GEMIN6, GLIPR1L2, GRM6, GSDMA,
GSTO2, GSTT4, GTF2IP7, GTF2IRD2, GYG2P1, HCAR1, HELB, HEMK1, HERC2P5, HERC2P8, HINFP, HNRNPA1P54, HOGA1, HRH4, HSP90AB7P, HYKK, IDO2, IGHD1-1, IGHD1-14, IGHD1-20, IGHD1-26, IGHD1-7, IGHD1OR15-1A, IGHD1OR15-1B, IGHD2-21,
IGHD3OR15-3A, IGHD3OR15-3B, IGHD4-11, IGHD4-17, IGHD4-23, IGHD4-4, IGHD4OR15-4A, IGHD4OR15-4B, IGHD5-12, IGHD5-18, IGHD5-24, IGHD5-5, IGHD5OR15-5A, IGHD5OR15-5B, IGHD6-13, IGHD6-19, IGHD6-25, IGHD6-6, IGHD7-27, IGHV1OR16-2, IGHVII-67-1, IGHVIII-22-2, IGHVIII-25-1, IHO1, INGX,
IZUMO1, IZUMO2, KCNG4, KCNJ14, KCTD19, KIF6, KIR3DX1, KRTAP5-14P, LASP1NB, LETM2, LHFPL5, LINC02210, LRRC36, LRRC57, LRRC74B, LY6G5C, LYPD5, MANSC1, MAS1, MCF2L2, MDS2, METTL21A, MKRN9P, MOGAT3, MORN3,
MPV17L, MRLN, MRPS17P1, MS4A10, MSH5, MTCO1P25, MTFMT, MTND4P30, MYCBPAP, NCMAP, NICN1, NMNAT1, NMTRS-TGA3-1, NOS1, NOTO, NPFFR1, NUGGC, OLA1P2, OLA1P3, OPA3, OPRD1, OR7D2, OTUD6A, P2RX5-TAX1BP3, PCBD2,
PCDHA4, PCDHB1, PCDHGA6, PCDHGA8, PDCD6IPP2, PDE4C, PDZD7, PGBD4, PKD1L2, PKD2L2, PLA2G4C, PLIN5, POLN, PPP5D1P, PROSER3, PRR19, PRSS27, PRSS40A, PSPN, PTGES3L, PXMP4, RAD51D, RASGRP3, RBM22P2, RDH13,
RHBG, RILPL1, RNF222, RP1L1, RPLP0P2, RPP14, RPS6KA5, RPS6P20, SCLY, SFXN2, SH2D3A, SH2D6, SLC14A2, SLC1A6, SLC24A4, SLC26A8, SLC27A5, SLC35E3, SLC36A2, SLC52A1, SLC60A2, SLC9A4, SLFN12L, SPACA6, SPATA21,
SPATA6L, SPIRE2, SPRYD4, STMND1, STPG1, TAF8, TCEANC2, TCF23, TFAP4, TLCD2, TMEM116, TMEM192, TMEM213, TMEM266, TMPRSS11BNL, TRBD1, TRDD1, TRDD2, TRDD3, TRIM60P10Y, TRIM72, TRIM73, TSLIG3C, TSPAN10, TSPY16P,
TSPY21P, USHBP1, USP9YP24, VENTXP4, WFDC1, WTIP, XKR5, XPNPEP3, YWHAEP2, ZBTB25, ZBTB3, ZBTB8A, ZBTB8B, ZDHHC24, ZKSCAN3, ZNF26, ZNF273, ZNF283, ZNF320, ZNF382, ZNF383, ZNF385C, ZNF396, ZNF431, ZNF445,
ZNF490, ZNF506, ZNF527, ZNF554, ZNF556, ZNF557, ZNF665, ZNF674, ZNF70, ZNF713, ZNF716, ZNF726, ZNF766, ZNF774, ZNF785, ZNF793, ZNF8, ZNF814, ZNF829, ZNF835, ZNF843, ZNF850, ZNF891, ZNF969P, ZNF99

Kinase: STKLD1 (serine/threonine kinase like domain containing 1)
